GO term: regulation of response to drug
Species: Gallus gallus
Database: Gene Ontology annotations
Description: Any process that modulates the frequency, rate or extent of response to drug.
Identifier: GO:2001023
Parent terms: is a regulation of response to stimulus
Regulates: regulates response to xenobiotic stimulus
Aspect: biological process
Evidence codes: IEA electronic annotation

Genes annotated directly (1):
- C3H1ORF115 (chromosome 3 open reading frame, human C1orf115): involved in, IEA
